Organism: Homo sapiens
Source: GenCC gene-disease validity submissions

Genes (1):
- WDR73 (WD repeat domain 73): strong (autosomal recessive, Labcorp Genetics (formerly Invitae)) PMID:234962 PMID:245506; strong (autosomal recessive, PanelApp Australia) PMID:25466283 PMID:25873735; strong (autosomal recessive, G2P) PMID:25466283

Disease: Galloway-Mowat syndrome 1
Identifier: MONDO:0033005
